Relations of Homo sapiens DGUOK in curated interaction databases, through Pathway Commons

DGUOK interacts with AMPH (BioGRID) [PMID 26186194, 33961781]; ANK2 (IntAct/BioGRID) [PMID 26186194, 28514442, 33961781]; ANXA1 (BioGRID) [PMID 31536960]; APP (BioGRID) [PMID 21832049]; ARL8B (IntAct/BioGRID) [PMID 26186194, 28514442]; ATP2B2 (BioGRID) [PMID 26186194]; ATP2B3 (IntAct/BioGRID) [PMID 26186194, 28514442, 33961781]; ATP4A (IntAct/BioGRID) [PMID 26186194, 28514442, 33961781]; ATP6V1C1 (IntAct/BioGRID) [PMID 28514442]; BIN1 (IntAct/BioGRID) [PMID 26186194, 28514442, 33961781]; CALB2 (IntAct/BioGRID) [PMID 26186194, 28514442]; CAMK2A (IntAct/BioGRID) [PMID 26186194, 28514442]; CAMK2B (BioGRID) [PMID 26186194]; CAMKV (IntAct/BioGRID) [PMID 26186194, 28514442, 33961781]; CDH13 (IntAct/BioGRID) [PMID 26186194, 28514442]; CNTN1 (IntAct/BioGRID) [PMID 26186194, 28514442, 33961781]; COA4 (BioGRID) [PMID 31536960]; CRMP1 (IntAct/BioGRID) [PMID 26186194, 28514442, 33961781]; DCK (IntAct/BioGRID) [PMID 26186194, 28514442, 33961781]; DCLK1 (IntAct/BioGRID) [PMID 26186194, 28514442, 33961781]; DCX (IntAct/BioGRID) [PMID 28514442, 33961781]; DECR1 (BioGRID) [PMID 31536960]; DIS3 (BioGRID) [PMID 35831314]; DNM1 (IntAct/BioGRID) [PMID 26186194, 28514442, 33961781]; DNM1L (IntAct/BioGRID) [PMID 26186194, 28514442].
DGUOK interacts with DPYSL2 (IntAct/BioGRID) [PMID 26186194, 28514442]; DPYSL3 (IntAct/BioGRID) [PMID 26186194, 28514442, 33961781]; DPYSL4 (BioGRID) [PMID 26186194]; DPYSL5 (IntAct/BioGRID) [PMID 26186194, 28514442, 33961781]; EDIL3 (BioGRID) [PMID 26186194]; EEF1A2 (BioGRID) [PMID 26186194]; ELAVL4 (IntAct/BioGRID) [PMID 26186194, 28514442, 33961781]; EPB41L1 (IntAct/BioGRID) [PMID 26186194, 28514442]; ERC2 (IntAct/BioGRID) [PMID 26186194, 28514442]; FAM9B (BioGRID) [PMID 26871637]; FARSB (BioGRID) [PMID 35831314]; GLRX5 (BioGRID) [PMID 31536960]; GNAO1 (IntAct/BioGRID) [PMID 26186194, 28514442]; GNAQ (IntAct/BioGRID) [PMID 26186194, 28514442]; GNG2 (IntAct/BioGRID) [PMID 26186194, 28514442, 33961781]; GPM6A (BioGRID) [PMID 33961781]; GPM6B (BioGRID) [PMID 26186194]; GRIA2 (IntAct/BioGRID) [PMID 26186194, 28514442, 33961781]; H1-5 (IntAct/BioGRID) [PMID 26186194, 28514442, 33961781]; H2BC13 (IntAct/BioGRID) [PMID 26186194, 28514442, 33961781]; HNF4A (BIND) [PMID 14988562]; HPCA (IntAct/BioGRID) [PMID 26186194, 28514442, 33961781]; HPCAL1 (IntAct/BioGRID) [PMID 26186194, 28514442, 33961781]; HPCAL4 (IntAct/BioGRID) [PMID 26186194, 28514442, 33961781]; L1CAM (IntAct/BioGRID) [PMID 26186194, 28514442, 33961781].
DGUOK interacts with LACTB2 (BioGRID) [PMID 31536960]; LIG4 (BioGRID) [PMID 22990118]; MAP2 (IntAct/BioGRID) [PMID 26186194, 28514442, 33961781]; MAP2K1 (BioGRID) [PMID 26186194, 33961781]; MAPRE3 (IntAct/BioGRID) [PMID 28514442, 33961781]; MAPT (IntAct/BioGRID) [PMID 26186194, 28514442, 33961781]; MTPN (BioGRID) [PMID 31536960, 33961781]; NAPB (IntAct/BioGRID) [PMID 26186194, 28514442, 33961781]; NCALD (IntAct/BioGRID) [PMID 26186194, 28514442, 33961781]; NCAM1 (IntAct/BioGRID) [PMID 26186194, 28514442]; NTM (IntAct/BioGRID) [PMID 26186194, 28514442, 33961781]; PHYKPL (BioGRID) [PMID 35831314]; PPP1R8 (BioGRID) [PMID 35831314]; PPP3R1 (IntAct/BioGRID) [PMID 28514442, 33961781]; PXN (IntAct/BioGRID) [PMID 21988832]; RAB14 (BioGRID) [PMID 26186194]; RAB3A (IntAct/BioGRID) [PMID 26186194, 28514442, 33961781]; RAB6B (BioGRID) [PMID 26186194]; SH3BGRL (BioGRID) [PMID 31536960]; SH3BGRL3 (BioGRID) [PMID 31536960]; SLC12A5 (IntAct/BioGRID) [PMID 26186194, 28514442, 33961781]; SNAP25 (IntAct/BioGRID) [PMID 26186194, 28514442, 33961781]; SNAP91 (IntAct/BioGRID) [PMID 26186194, 28514442, 33961781]; SNCA (BioGRID) [PMID 26186194, 33961781]; SNCB (IntAct/BioGRID) [PMID 26186194, 28514442, 33961781].
DGUOK interacts with STX1A (IntAct/BioGRID) [PMID 26186194, 28514442, 33961781]; STX1B (IntAct/BioGRID) [PMID 26186194, 28514442, 33961781]; STXBP1 (IntAct/BioGRID) [PMID 26186194, 28514442, 33961781]; SUMF2 (BioGRID) [PMID 31536960]; SYN1 (IntAct/BioGRID) [PMID 26186194, 28514442, 33961781]; SYN2 (IntAct/BioGRID) [PMID 26186194, 28514442, 33961781]; SYP (IntAct/BioGRID) [PMID 26186194, 28514442, 33961781]; SYT1 (IntAct/BioGRID) [PMID 26186194, 28514442, 33961781]; TBCA (BioGRID) [PMID 31536960]; TMEM184A (IntAct/BioGRID) [PMID 28514442, 33961781]; TNIP2 (BioGRID) [PMID 27609421]; TRIAP1 (BioGRID) [PMID 31536960]; TST (BioGRID) [PMID 31536960]; VAMP2 (BioGRID) [PMID 26186194]; VSNL1 (IntAct/BioGRID) [PMID 26186194, 28514442, 33961781].